# GOMF_ALCOHOL_BINDING

Organism: Mus musculus
Source: MSigDB 2026.2.Mm, GO molecular function

alcohol binding

Members (85):
Osbpl2 Minar2 Trpc1 Stard6 Apoa1 Gramd1b Itpr2 Crp Tspo2 Astn2 Npc1 Mtor Vdac2 Plcl2 Trpc6 Npc1l1 Rbp1 Osbpl5 Osbpl7 Rph3a Gramd1a Pmp2 Ninj2 Stard4 Snap91
Cyth2 Osbpl6 Adap2 Trpc2 Osbpl8 Fabp1 Plcd1 Cdipt Soat1 Osbp2 Nfe2l1 Prom2 Vdac1 Soat2 Cd81 Osbpl1a Osbpl10 Osbpl3 Stard5 Pikfyve Star Xpr1 Apoa2 Trpc3 Adh4
Cyp2w1 Rbp3 Sult2b1 Gpr155 Scap Lrat Rbp4 Syt2 Trpc4 Smo Prkce Scarb2 Adh7 Itpr3 Sidt1 Adap1 Rbp2 Apod Anxa6 Sting1 Trpc7 Erlin1 Scp2 Trpc5 Tpk1
Ptch1 Syp Gramd1c Itpr1 Stard3 Slc38a9 Tmem97 Stard3nl Gle1 Npc2

Exact source: GO:0043178
